Sammartino Decreccio syndrome
Homo sapiens, Enrichr library Rare Diseases AutoRIF ARCHS4 Predictions

Set type: genes associated with a disease
Resource: https://amp.pharm.mssm.edu/geneshot/

Genes (200):
G3BP1, TMPO, WDHD1, SMC2, GINS2, DCP2, GART, OR51B5, PRKDC, HNRNPU, FXR1, HSP90AB1, ARHGAP19, NUP107, EIF4E, RRM1, POLA1, ABCE1, DTL, PPAT, WRN, TMEM97, AASS, PARP1, HNRNPR,
CTCFL, LRPPRC, HNRNPC, PAICS, DDX21, GINS1, ORC1, ZGRF1, BLM, CDCA7, NAA50, CHD1, NUDT21, FANCI, ECT2, SPAG5, HMMR, KIF15, PSAT1, CLSPN, MCM7, TET1, LARS1, CDC25A, EPRS1,
MTHFD2, EIF3E, TCERG1, SUPT16H, DCAF16, SEPHS1, MYSM1, NDC1, THRAP3, KIF23, NUP205, MCM4, KIF20B, NAA15, G3BP2, HSPA9, SINHCAF, MCM3, DHX15, WDR43, CHML, HSPD1, ZFP42, NUSAP1, TARS1,
EZH2, EIF4B, XPO1, TPR, CBX5, DEPDC1B, PLK4, LARP4, PCNA, LIN28B, RAD54L, MAD2L1, NCAPG, FANCB, CDCA2, RAD51AP1, SMARCC1, PARPBP, ARHGAP11A, ORC3, RFC3, SYNCRIP, SLC7A3, FBXO5, CENPU,
HNRNPA2B1, SSB, PRPF40A, CENPE, SLC38A1, CCT8, BCAT1, KIF2C, JMJD1C, BUB1, KNTC1, TTK, DLGAP5, ASPM, SKA3, TOP2A, JARID2, MDN1, BRCA1, RFC4, IARS1, ABHD12B, LYPLA1, SRRM1, HELLS,
NOC3L, HAUS6, SRSF10, SMC4, CSE1L, TRIM24, SERBP1, HMGB1, C18orf54, CKAP5, POLR3G, TERF1, SLC39A10, NPM1, RIF1, VRTN, EXO1, BRCA2, VRK1, UBR5, NAE1, MIS18A, CEP85, KIF14, BAG4,
MAPK6, GMNN, CRIPTO, BARD1, UGP2, DDIAS, CPSF2, U2SURP, PSIP1, PHC1, TICRR, STIL, SMC3, KIF4A, QSER1, TRIM71, ATAD5, CCNA2, NUP153, BUB1B, G2E3, IPO5, PRAME, ESCO2, TRIM59,
XRCC5, CHEK1, FANCD2, NUP43, CDC6, NCAPG2, MCM6, JADE1, NR6A1, TFAM, SET, HEATR1, GMPS, RUMY2, RANBP2, L1TD1, ZNF121, ERCC6L, SLC16A1, ABCB10P4, USP44, MCM10, USO1, LDHB, NASP
